congenital myopathy 18
Saccharomyces cerevisiae S288C, Alliance of Genome Resources disease annotations

A congenital myopathy that is characterized by the onset of symptoms of muscle weakness in early childhood, including in utero and infancy and that has material basis in compound heterozygous or heterozygous mutation in the CACNA1S gene on chromosome 1q32.

Identifier: DOID:0081350
Synonyms: CMYO18; CMYP18; congenital myopathy 18 due to dihydropyridine receptor defect; congenital myopathy due to dihydropyridine receptor defect; DHPR CONGENITAL MYOPATHY; DHPRM
Parent terms: is a autosomal dominant disease; is a autosomal recessive disease; is a congenital myopathy
Evidence codes: IEA electronic annotation

Associated genes (1):
- CCH1 (calcium channel protein CCH1): implicated via orthology, IEA based on CACNA1S (Hsa)
